Organism: Mus musculus
Source: miEAA, GO Annotations indirect mature

microRNAs (3):
mmu-let-7b-5p, mmu-miR-15a-5p, mmu-miR-34b-5p

microRNA set: cellular component organization (GO:0016043)
